GO term: cell communication
Species: Xenopus tropicalis
Database: Gene Ontology annotations
Description: Any process that mediates interactions between a cell and its surroundings. Encompasses interactions such as signaling or attachment between one cell and another cell, between a cell and an extracellular matrix, or between a cell and any other aspect of its environment.
Identifier: GO:0007154
Parent terms: is a cellular process
Child terms with annotated genes: signal transduction (3482); cell-cell signaling (277); axon target recognition (1); cell communication by electrical coupling (2); transmission of nerve impulse (10); cell communication involved in cardiac conduction (1)
Aspect: biological process
Further genes annotated only to more specific terms: 3626
Evidence codes: IEA electronic annotation

Genes annotated directly: acts upstream of or within, IEA (76):
- grm8l (glutamate receptor, metabotropic 8 like)
- frem3 (FRAS1 related extracellular matrix 3)
- acvr2a (activin A receptor type 2A)
- XB5805949 (provisional ortholog of gap junction protein delta 2)
- LOC101735095 (gap junction beta-1 protein-like)
- crb1 (crumbs 1, cell polarity complex component)
- jag2 (jagged 2)
- itgb4 (integrin subunit beta 4)
- dll3 (delta like canonical Notch ligand 3)
- LOC100494762 (gap junction delta-2 protein)
- npy1r (neuropeptide Y receptor Y1)
- npy2rl (neuropeptide Y receptor Y2 like)
- muc4 (mucin 4, cell surface associated)
- gjb7 (gap junction protein beta 7)
- gja5 (gap junction protein alpha 5)
- LOC101734565 (gap junction beta-5 protein)
- gja7 (gap junction protein, alpha 7, 45kDa (connexin 45))
- dll4 (delta-like 4)
- cacna1c (calcium channel, voltage-dependent, L type, alpha 1C subunit)
- frem1 (FRAS1 related extracellular matrix 1)
- gja1 (gap junction protein alpha 1)
- npy4r (neuropeptide Y receptor Y4)
- rab11fip2 (RAB11 family interacting protein 2 (class I))
- fras1 (Fraser extracellular matrix complex subunit 1)
- cnr2 (cannabinoid receptor 2)
- LOC100489992 (probable G-protein coupled receptor 83)
- slc8a3 (solute carrier family 8 (sodium/calcium exchanger), member 3)
- fshb (follicle stimulating hormone subunit beta)
- rab11fip1 (RAB11 family interacting protein 1 (class I))
- gja10 (gap junction protein alpha 10)
- gjb3 (gap junction protein beta 3)
- gja9 (gap junction protein alpha 9)
- prlhr (prolactin releasing hormone receptor)
- frem2 (FRAS1 related extracellular matrix protein 2)
- gja8 (gap junction protein alpha 8)
- gjb4 (gap junction protein beta 4)
- grm4 (glutamate receptor metabotropic 4)
- gja4 (gap junction protein alpha 4)
- npy5r (neuropeptide Y receptor Y5)
- mlnr (motilin receptor)
- LOC100487899 (sodium/calcium exchanger 1)
- slc8a1 (solute carrier family 8 (sodium/calcium exchanger), member 1)
- gje1 (gap junction protein epsilon 1)
- acvr2b (activin A receptor type 2B)
- adgrv1 (adhesion G protein-coupled receptor V1)
- slc8a2 (solute carrier family 8 member A2)
- XB996286 (provisional ortholog of neuropeptide Y receptor Y4)
- sned1 (sushi, nidogen and EGF-like domains 1)
- frem1l (FRAS1 related extracellular matrix 1 like)
- gjd3 (gap junction protein delta 3)
- ntrk3 (neurotrophic receptor tyrosine kinase 3)
- cacna1s (calcium channel, voltage-dependent, L type, alpha 1S subunit)
- jag1 (jagged 1)
- cpe (carboxypeptidase E)
- LOC116407569 (gap junction beta-3 protein-like)
- LOC108648264 (growth hormone secretagogue receptor type 1)
- grm8 (glutamate receptor, metabotropic 8)
- gjd4 (gap junction protein delta 4)
- gjb1 (gap junction protein beta 1)
- cpn1 (carboxypeptidase N subunit 1)
- nos1 (nitric oxide synthase 1)
- cnr1 (cannabinoid receptor 1 (brain))
- XB982628 (provisional ortholog of prolactin releasing hormone receptor)
- gja4.2 (gap junction alpha 4 gene 2)
- ghsr (growth hormone secretagogue receptor)
- gja3 (gap junction protein alpha 3)
- XB994602 (provisional ortholog of prolactin releasing hormone receptor)
- gjd2 (gap junction protein delta 2)
- grm7 (glutamate receptor, metabotropic 7)
- gper1 (G protein-coupled estrogen receptor 1)
- dll1 (delta-like 1)
- gjc2 (gap junction protein gamma 2)
- gjc1 (gap junction protein gamma 1)
- MGC69466 (MGC69466 protein)
- gjb2 (gap junction protein beta 2)
- camk2a (calcium/calmodulin dependent protein kinase (CaM kinase) II alpha)
